# GOBP_CHYLOMICRON_REMODELING

Organism: Mus musculus
Source: MSigDB 2026.2.Mm, GO biological process

chylomicron remodeling

Members (8):
Angptl3, Angptl4, Apoa4, Apoc2, Apoh, Gpihbp1, Lipc, Lpl

Exact source: GO:0034371
